Hoxb3 (homeobox B3)
Mus musculus, TFLink, small-scale evidence

Targets (2):
- Hoxb1 (homeobox B1): inferred by curator [TRRUST]; PMID 29087512, 21320481
- Nkx2-1 (NK2 homeobox 1): inferred by curator [TRED]; PMID 17202159
